# Neuroectodermal endocrine syndrome

Organism: Homo sapiens
Source: Enrichr library Rare Diseases AutoRIF Gene Lists
Set type: genes associated with a disease
Resource: https://amp.pharm.mssm.edu/geneshot/

Genes (10):
- RET (ret proto-oncogene)
- SHC1 (SHC adaptor protein 1)
- SRC (SRC proto-oncogene, non-receptor tyrosine kinase)
- HLA-B (major histocompatibility complex, class I, B)
- PRL (prolactin)
- TYR (tyrosinase)
- MEN1 (menin 1)
- GDNF (glial cell derived neurotrophic factor)
- VIP (vasoactive intestinal peptide)
- HLA-A (major histocompatibility complex, class I, A)
